arsenite transmembrane transporter activity (GO:0015105)
Homo sapiens, miEAA, GO Annotations indirect mature

microRNAs (43):
hsa-let-7b-5p, hsa-miR-1249-5p, hsa-miR-1343-5p, hsa-miR-149-3p, hsa-miR-1913, hsa-miR-19a-3p, hsa-miR-19b-3p, hsa-miR-203a-3p, hsa-miR-26b-5p, hsa-miR-3150a-3p, hsa-miR-3175, hsa-miR-324-3p, hsa-miR-363-5p, hsa-miR-3659, hsa-miR-4651, hsa-miR-4658, hsa-miR-4728-5p, hsa-miR-484, hsa-miR-491-5p, hsa-miR-5197-5p, hsa-miR-574-5p, hsa-miR-608, hsa-miR-6515-5p, hsa-miR-6732-5p, hsa-miR-6745,
hsa-miR-6752-5p, hsa-miR-6756-5p, hsa-miR-6763-5p, hsa-miR-6766-5p, hsa-miR-6769b-5p, hsa-miR-6785-5p, hsa-miR-6790-5p, hsa-miR-6797-5p, hsa-miR-6804-5p, hsa-miR-6825-5p, hsa-miR-6842-5p, hsa-miR-6880-5p, hsa-miR-6883-5p, hsa-miR-7110-5p, hsa-miR-7847-3p, hsa-miR-885-3p, hsa-miR-92a-2-5p, hsa-miR-939-5p
